GO term: peripheral nervous system myelin formation
Species: Rattus norvegicus
Database: Gene Ontology annotations
Description: The process in which the wraps of cell membrane that constitute myelin are laid down around an axon by Schwann cells in the peripheral nervous system.
Identifier: GO:0032290
Synonyms: myelin formation in peripheral nervous system; peripheral nervous system myelin sheath formation
Parent terms: is a myelin assembly; part of myelination in peripheral nervous system
Aspect: biological process
Evidence codes: IBA biological aspect of ancestor; IDA direct assay; ISO sequence orthology

Genes annotated directly (4):
- Dicer1 (dicer 1 ribonuclease III): involved in, ISO
- Itgb4 (integrin subunit beta 4): acts upstream of or within, ISO
- Ncmap (noncompact myelin associated protein): involved in, IDA PMID:18650334; IBA
- Prx (periaxin): involved in, ISO
